Gene set: H2AFY
Species: Homo sapiens
Database: Enrichr library BioPlex 2017
Set type: proteins that physically interact with the named protein or belong to its complex
Resource: http://bioplex.hms.harvard.edu/

Genes (17):
MACROH2A2 XRCC6 H2AX CDK15 APLF HMGN2 ZNF428 HSD3B2 RBM24 MYH9 GDI2 ZCRB1 CENPA H3C1 H2BC1 NAA40 XPC
